# H3K4me1 liver mm9 (part 1 of 2)

Organism: Mus musculus
Source: Enrichr library ENCODE Histone Modifications 2015
Set type: genes marked by a histone modification in a cell type, from ChIP-seq
Resource: http://genome.ucsc.edu/ENCODE/downloads.html

Genes (3705):
1110019D14Rik, 1300002E11Rik, 1500004A13Rik, 1500009L16Rik, 1600002D24Rik, 1600010M07Rik, 1600014C10Rik, 1600019K03Rik, 1700001D01Rik, 1700001L05Rik, 1700003E16Rik, 1700003M07Rik, 1700007F19Rik, 1700008O03Rik, 1700016H13Rik, 1700017G19Rik, 1700020M21Rik, 1700022H16Rik, 1700026D11Rik, 1700028D13Rik, 1700031P21Rik, 1700042O10Rik, 1700045H11Rik, 1700048O20Rik, 1700051A21Rik,
1700054A03Rik, 1700054K19Rik, 1700060C20Rik, 1700064M15Rik, 1700066O22Rik, 1700092C10Rik, 1700092K14Rik, 1700105P06Rik, 1700120K04Rik, 1810006J02Rik, 1810008I18Rik, 1810009A15Rik, 1810013A23Rik, 1810030O07Rik, 1810053B23Rik, 2010010A06Rik, 2010310C07Rik, 2200002D01Rik, 2210408F21Rik, 2210408I21Rik, 2210416O15Rik, 2310002D06Rik, 2310011J03Rik, 2310022A10Rik, 2310034G01Rik,
2310034O05Rik, 2310069G16Rik, 2410137M14Rik, 2510002D24Rik, 2610016A17Rik, 2610035F20Rik, 2610318N02Rik, 2610524H06Rik, 2610528J11Rik, 2700046A07Rik, 2700070H01Rik, 2810429I04Rik, 2810442N19Rik, 2900041M22Rik, 2900076A07Rik, 3110040N11Rik, 4632428C04Rik, 4732471J01Rik, 4833419F23Rik, 4921536K21Rik, 4930413F20Rik, 4930425K10Rik, 4930428G15Rik, 4930429B21Rik, 4930433N12Rik,
4930442L01Rik, 4930444F02Rik, 4930444M15Rik, 4930455D15Rik, 4930473A02Rik, 4930478L05Rik, 4930503L19Rik, 4930506C21Rik, 4930509K18Rik, 4930512B01Rik, 4930515B02Rik, 4930520O04Rik, 4930522O17Rik, 4930548G14Rik, 4930549G23Rik, 4930550C14Rik, 4930552P12Rik, 4930565N06Rik, 4930568G15Rik, 4930572O13Rik, 4930578N18Rik, 4930593A02Rik, 4930594C11Rik, 4931408D14Rik, 4931440P22Rik,
4932435O22Rik, 4933401D09Rik, 4933404O12Rik, 4933408J17Rik, 4933411E08Rik, 4933427E11Rik, 4933431E20Rik, 4933431G14Rik, 4933439K11Rik, 5031425F14Rik, 5033404E19Rik, 5330413P13Rik, 5330439B14Rik, 5430437J10Rik, 5430440P10Rik, 5730408K05Rik, 5730420D15Rik, 5730435O14Rik, 5830428M24Rik, 5830432E09Rik, 5830454E08Rik, 6030498E09Rik, 6330410L21Rik, 6430571L13Rik, 6530411M01Rik,
6820408C15Rik, 8030442B05Rik, 8030443G20Rik, 8430423G03Rik, 8430437L04Rik, 9030204H09Rik, 9030404E10Rik, 9130230L23Rik, 9130401M01Rik, 9230112J17Rik, 9330133O14Rik, 9330175M20Rik, 9530026F06Rik, 9530080O11Rik, 9530082P21Rik, 9830132P13Rik, 9830166K06Rik, A130010J15Rik, A230001M10Rik, A230020J21Rik, A230028O05Rik, A230072C01Rik, A330032B11Rik, A330048O09Rik, A330069E16Rik,
A430093F15Rik, A530013C23Rik, A530016L24Rik, A630075F10Rik, A630076J17Rik, A730020E08Rik, A730043L09Rik, A730056A06Rik, A830018L16Rik, A830052D11Rik, A930003A15Rik, A930004D18Rik, A930011G23Rik, A930016O22Rik, AA414768, AA415398, AA474331, AA543186, Aaas, Aars2, Abca5, Abca7, Abca8a, Abcb6, Abcc9,
Abcd2, Abcg2, Abcg8, Abhd10, Abhd11os, Abhd13, Abhd14b, Ablim2, ABP1, Abracl, Abraxas2, Acad11, Acads, Acap1, Acbd6, Acbd7, Acd, Ace, Acer2, Ache, Ccr10, Ackr3, Acot11, Acot2, Acot3,
Acot9, Acox3, Acp1, Acp3, Acsbg1, Acsf3, Acsm5, Actc1, Actl11, Actl6b, Actn2, Actn3, Actr3b, Actr8, Actrt3, Acyp1, Adam11, Adam15, Adam28, Adam3, Adam5, Adamts12, Adamts13, Adamts20, Adamts3,
Adamts4, Adamts5, Adamts1, Adamtsl1, Adamtsl4, Adar, Adat2, Adcy10, Adcy3, Adcy4, Adcy7, Adcy8, Adgrb2, Adgrf1, Adgrg1, Adgrg6, Adgrg7, Adgrl4, Adh1, Adissp, Adora2a, Adora2b, Adra1a, Adra2b, Adrm1, Adtrp,
Aff3, Afg3l1, Agbl2, Agbl3, Agbl4, Ager, Agtrap, Ahi1, AI182371, AI197445, AI317395, AI427809, AI450353, AI462493, AI464131, AI467606, AI506816, AI846148, AI854703, Aif1, Aif1l, Prg3, Aifm3, Airim, AK129341,
Ak4, Ak7, Akain1, Akap10, Akap5, Akap7, Akna, Akr1b1, Akr1b10, Akr1b7, Akr1b8, Alas2, Albfm1, Aldh16a1, Aldh3b1, Aldh3b2, Aldh3b3, Aldh5a1, Aldoa, Aldob, Alk, Alkal1, Alox5, Alox5ap, Alpk1,
Alpk2, Mak, Alpk3, Altre, Alx4, Alyref, Ambp, Amer2, Amer3, Amigo1, Amigo3, Amn, Ampd3, Amph, Anapc11, Anapc15, Anapc2, Anapc4, Angpt1, Angptl1, Angptl6, Ank2, Ank3, Ankef1, Ankmy1, Ankra2,
Ankrd13d, Ankrd2, Ankrd22, Ankrd26, Ankrd29, Ankrd34a, Ankrd35, Ankrd37, Ankrd45, Ankrd53, Ankrd54, Ankrd55, Ankrd6, Ankrd9, Anks6, Anln, Ano1, Ano6, Ano8, Antxr1, Anxa1, Anxa11, Anxa9, Aoah, Dao,
Aoc1l3, Aox1, Ap1s3, Ap4e1, Ap5b1, Ap5z1, Apba1, Apbb1, Apcs, Apela, Hap1, Apmap, Apoa5, Apobec3, Apof, Apol7d, Apold1, Apon, Aprt, Ar, Areg, Arel1, Arfgef3, Arglu1, Arhgap11a,
Arhgap20, Arhgap21, Arhgap28, Arhgap31, Arhgap4, Arhgap8, Arhgef10, Arhgef11, Arhgef3, Arhgef39, Arhgef4, Arhgef6, Arl13b, Arl14, Arl2, Arl2bp, Arl4c, Arl6, Armc3, Armc9, Armcx1, Armcx2, Armcx3, Arnt2, Arpp19,
Arrdc1, Arsa, Arsb, Art5, Arx, As3mt, Asah2, Asap1, Asb1, Asb3, Ascc1, Ascl2, Ascl4, Asf1b, Asic1, Asl, Aspa, Aspdh, Asphd1, Aspm, Atat1, Atg4a, Atoh7, Atp12a, Atp1a2,
Atp2a3, Atp2b4, Atp5f1e, Atp5pb, Atp6v0a1, Atp6v0d2, Atp6v0e2, Atp6v1c2, Atp6v1h, Atp7a, Atp8a2, Atp8b3, Atp8b4, Atp8b5, Atp9a, Atrip, Rad54l, Atxn1l, Atxn7l2, AU022793, AU041133, Avil, AW112010, AW146154, AW495222,
AW554918, B230206H07Rik, B230208H11Rik, B230217C12Rik, B3galt2, B3gnt8, B3gnt9, B430212C06Rik, B430319G15Rik, B4galnt2, B4galnt3, B4galt6, B4galt7, Baat, Baiap2l2, Bak1, Barhl1, Basp1, Batf2, BB557941, Bbs1, Bbs2, BC005764, BC016579, BC021614,
BC024582, BC024978, BC026590, BC028528, BC029722, BC030476, BC048403, BC049715, BC051142, BC051537, BC051628, BC055324, BC061194, BC064078, BC065397, BC089597, BC096441, Bcam, Bcas3os1, Bcas3os2, Bcat2, Bcl2l15, Bco1, Bcs1l, Bdkrb2,
Bhlha15, Bhlhe41, Bhmt, Bicc1, Bicd1, Bicra, Birc3, Bivm, Blnk, Bloc1s2, Bloc1s3, Blvra, Bmal2, Bmp8a, Bmpr2, Bms1, Bola1, Borcs7, Bphl, Bpi, Bpifa5, Bpifb5, Bpnt2, Brat1, Brd9,
Bri3bp, Bscl2, Btbd16, Btbd19, Btbd6, Btn1a1, Btn2a2, Btnl5-ps, Bub1, Bub1b, C030034I22Rik, C030034L19Rik, C130060C02Rik, C1qbp, C1qtnf4, C1rl, C2, C2cd4a, C3ar1, C4a, C4b, C4bp, C4bp-ps1, C530005A16Rik, C5ar1,
C8b, C9, Ca12, Ca13, Ca4, Ca5a, Cabin1, Cables2, Cabp7, Cacfd1, Cacna1a, Cacna1c, Cacna1d, Cacnb1, Cacnb3, Cadm4, Calcrl, Calhm5, Calhm6, Calml4, Camk4, Camkk1, Camkk2, Camkv, Camta2,
Cand2, Capg, Capn5, Capsl, Card14, Card6, Carmil3, Carns1, Casp7, Cass4, Casz1, Catsperd, Catsperz, Cbln1os, Cbr1, Cbr4, Cbx7, Cbx8, Cby1, Cc2d1a, Cc2d1b, Cc2d2a, Ccbe1, Ccdc112, Ccdc116,
Ccdc13, Ccdc137, Ccdc138, Ccdc141, Ccdc146, Ccdc148, Ccdc158, Ccdc159, Ccdc162, Ccdc166, Ccdc17, Ccdc171, Ccdc174, Ccdc180, Ccdc192, Ccdc28b, Ccdc30, Ccdc32, Ccdc34, Ccdc38, Ccdc39, Ccdc40, Ccdc62, Ccdc66, Ccdc68,
Ccdc74a, Ccdc8, Ccdc83, Ccdc88a, Ccdc88b, Ccdc89, Ccdc9, Ccdc90b, Ccdc91, Ccl12, Ccl17, Ccl22, Ccl27a, Ccl6, Ccl7, Ccl9, Ccm2l, Ccna1, Ccnc, Ccne1, Ccno, Ccnq, Ccr1, Ccsap, Cd164l2,
Cd248, Cd274, Cd28, Cd2bp2, Cd300c, Cd300e, Cd34, Cd37, Cd38, Cd3g, Cd40, Cd44, Cd46, Cd59a, Cd79b, Cd80, Cd84, Cd96, Cdc14b, Cdc20, Cdc25b, Cdc25c, Cdc37, Cdc42ep3, Cdc6,
Cdca7l, Cdcp1, Cdh15, Cdh17, Cdh3, Cdh5, Cdhr1, Cdhr2, Cdk10, Cdk14, Cdk15, Cdk18, Cdk5r2, Cdk5rap2, Cdkl1, Cdkl2, Cdkn2a, Cdkn3, Ceacam1, Ceacam20, Cela3b, Celf5, Celf6, Celsr2, Cemip2,
Cend1, Cenpe, Cenph, Cenpi, Cenpu, Cenpv, Cep112, Cep152, Cep162, Cep192, Cep290, Cep295, Cep70, Cep78, Cep89, Cercam, Cerk, Cerkl, Cers1, Ces1e, Ces2a, Ces2e, Ces2g, Cfap119, Cfap144,
Cfap157, Cfap161, Cfap206, Cfap210, Cfap263, Cfap276, Cfap300, Cfap43, Cfap44, Cfap45, Cfap47, Cfap52, Cfap53, Cfap57, Cfap58, Cfap70, Cfap74, Cfap91, Cfap95, Cfap96, Cfap97d1, Cflar, Cgas, Ch25h, Chaf1b,
Chchd10, Chchd2l2, Chct1, Chd2, Chek1, Cherp, Chfr, Chga, Chmp4c, Chp2, Chpf2, Chrna2, Chrna4, Chrnb1, Chrnb4, Chst11, Chst8, Chuk, Ciao2b, Cib2, Cimap1b, Cimap1c, Cimip6, Cited1, Ciz1,
Cklf, Ckmt1, Clasp2, Clcn2, Clcn7, Cldn2, Cldn23, Cldnd2, Clec10a, Clec11a, Clec2h, Clec4a1, Clec4g, Clhc1, Clmb, Cln3, Cln5, Cln6, Clpp, Clptm1l, Clstn2, Clstn3, Clybl, Cmah, Cmbl,
Cmtm7, Cmtr2, Cnih2, Cnih3, Cnrip1, Cntd1, Cntfr, Cntln, Cntnap1, Coa4, Cog1, Col18a1, Col1a2, Col22a1, Col24a1, Col25a1, Col4a3, Col4a4, Col5a3, Colgalt2, Colq, Commd4, Copg1, Coprs, Cops7a,
Cops7b, Coq10a, Coq8b, Corin, Coro1a, Coro2b, Cotl1, Cox16, Cox6c, Cox7a1, Cox7c, Cp, Cpa1, Cpa2, Cplx1, Cpm, Cpne3, Cpne5, Cpne7, Cpne8, Cpq, Cpsf4l, Cpt1b, Cpt1c, Cracdl,
Cracr2a, Creb3l1, Crip1, Crip3, Crisp2, Crlf1, Crocc, Crppa, Crtap, Crtc1, Cryba4, Crybb3, Csf2rb, Csgalnact1, Csrnp1, Csrnp3, Cst7, Cstad, Cstpp1, Gip, Cth, Ctla2b, Ctnna2, Ctnnd2, Ctps2,
Ctsf, Cttn, Cttnbp2, Ctu1, Ctxn1, Ctxn2, Ctxnd1, Cubn, Cuedc2, Cul9, Cx3cl1, Cxcl10, Cxcl11, Cxcl13, Cxcl14, Cxcl5, Cxcr2, Cxcr4, Cyb561a3, Cyb561d1, Cyb561d2, Cyb5r2, Cyba, Cybrd1, Cyfip1,
Cyfip2, Cygb, Cyp17a1, Cyp20a1, Cyp2d10, Cyp2d40, Cyp2r1, Cyp2s1, Cyp2w1, Cyp39a1, Cyp4a14, Cyp4a30b, Cyp4a31, Cyp4b1-ps2, Cyp4f13, Cyp4f16, Cyp4f17, Cyp4f18, Cyp8b1, Cys1, Cysltr1, Cystm1, Cytip, Cyth4, D030025P21Rik,
D030040B21Rik, D030045P18Rik, D130043K22Rik, D230030E09Rik, D2hgdh, D430019H16Rik, D5Ertd605e, D630023F18Rik, D630041G03Rik, D7Ertd143e, D930020B18Rik, Dach2, Dalrd3, Daw1, Dbil5, Dcaf17, Dcps, Dctn5, Dctn6, Dctpp1, Ddah2, Ddb2, Ddc, Ddit4l, Ddn,
Ddo, Ddt, Ddx51, Ddx52, Ddx55, Ddx56, Decr2, Def8, Cr2, Dennd10, Dennd1c, Dennd2d, Dennd4b, Dennd6b, Depdc1b, Depp1, Dera, Derl3, Deup1, Dffb, Dgcr2, Dgcr6, Dgka, Dgkb, Dgke,
Dgkg, Dgkh, Dhcr7, Dhps, Dhrs7, Dhrs9, Dhx30, Dhx40, Dhx58, Dhx8, Diablo, Dip2a, Dipk1b, Diras2, Dkk1, Dkk4, Dkkl1, Dlc1, Dlec1, Dlg3, Dlg4, Dll3, Dlx2, Dlx4, Dlx6,
Dmac1, Dmc1, Dmpk, Dmrt2, Dmrta2, Dnaaf11, Dnaaf3, Dnah1, Dnah11, Dnah17, Dnah7a, Dnah7b, Dnai1, Dnai2, Dnai3, Dnajb14, Dnajb2, Dnajb3, Dnajc15, Dnajc18, Dnajc27, Dnajc4, Dnajc7, Dnajc8, Dnal1,
Dnal4, Dnali1, Dnase2b, Dnm1l, Dnm3, Dock3, Dock6, Dock9, Dok2, Dok3, Dok6, Dok7, Dolk, Gpt, Dpagt1, Dpep1, Dph2, Dpm3, Dpp4, Dpp7, Dpy19l3, Dpys, Dpysl5, Dram1, Drc11, Drc2,
Drc3, Drc4, Drd1, Drg2, Dsn1, Dtd1, Dtna, Dtx3, Dubr, Duox2, Duoxa1, Duoxa2, DUSP13, Dusp18, Dusp19, Dusp22, Dusp28, Dut, Dvl2, Dydc1, Dync2h1, Dync2i1, Dyrk1b, Dyrk4, Dysf,
Dzank1, E030018B13Rik, E030044B06Rik, E130018N17Rik, E130112N10Rik, E2f7, Ebp, Ece2, Echdc1, Echdc2, Eci1, Eda2r, Efhb, Efhc1, Efhc2, Efna4, Eftud2, Egf, Egflam, Egln3, Egr2, Egr4, Ehd2, Ehd4, Lbp,
Ei24, Eif2b5, Eif3d, Eif5a2, Elac2, Elavl3, Elf3, Elf4, Ell3, Elmod2, Elob, Elovl3, Elp1, Elp2, Elp3, Emc1, Eml2, Emp1, Emp2, Enc1, Endov, Enkur, Eno2, Eno3, Eno4,
Enpp2, Enpp3, Entpd7, Entpd8, Eogt, Eomes, Hlf, Epb41l2, Epha10, Epha3, Epha5, Ephb1, Ephb6, Ephx1, Ephx2, Epm2a, Epn3, Epop, Eps8l1, Erbb4, Ercc6l2, Ercc8, Erfe, Eri1, Eri2,
Erich4, Erlec1, Ero1b, Errfi1, Esam, Esco1, Esf1, Espnl, Esr1, Esr2, Ethe1, Etv2, Etv4, Exo5, Exog, Exosc1, Exosc10, Exosc2, Exosc3, Exosc9, Eya1, Ezh1, Ezr, F10, F12,
F630111L10Rik, Fa2h, Faap100, Faap20, Fabp2, Fabp7, Fam124b, Fam131a, Fam133b, Fam13a, Fam13c, Fam162b, Fam163b, Fam171a2, Fam174c, Fam184a, Fam184b, Fam187a, Fam220a, Fam221a, Fam221b, Fam227a, Fam228b, Fam229a, Fam229b,
Fam234a, Fam237b, Fam25a, Fam47e, Fam91a1, Fam98c, Fanca, Fancf, Fanci, Fancl, Fank1, Far1, Fas, Fastkd1, Faxc, Fbln2, Fbln7, Fbp1, Fbxl15, Fbxl16, Fbxl19, Fbxl6, Fbxl7, Fbxl8, Fbxl9,
Fbxo16, Fbxo17, Fbxo25, Fbxo3, Fbxo4, Fbxo41, Fbxo43, Fbxo5, Fbxo6, Fbxw8, Fcgr1, Fcgr2b, Fcgrt, Fchsd1, Fcna, Fdx2, Fdxacb1, Fer, Ferry3, Fes, Fgd2, Fgd4, Fgf1, Fgf16, Fgf2,
Fgf22, Fgf23, Fgfbp3, Fgfr2, Fgr, Fhdc1, Fhod3, Fibcd1, Fig4, Filip1, Fitm1, Fkbp1a, Fkbpl, Flot1, Flywch2, Fmn1, Fmo1, Fmo5, Fn3k, Fnbp1, Fndc10, Foxa3, Foxc1, Foxd1, Foxo6,
Foxred2, Fpgs, Fra10ac1, Fras1, Frem1, Frk, Frmd5, Frrs1, Fsbp, Fsip1, Fstl3, Ftcd, Ftx, Fuom, Furin, FUT10, Fut4, Fyb1, Fzd2, Fzd3, G630025P09Rik, G630071F17Rik, G6pc1, Gabra4, Gabrb1,
Gabrg1, Gabrq, Azin2, Gal, Gal3st1, Gal3st3, Gale, Galm, Galnt12, Galnt15, Galnt6, Gamt, Gask1a, Gask1b, Gata2, Gata3un, Gata5, Gatd3a, Gatm, Gbp10, Gbp2, Gbp3, Gbp6, Gbx2, Gca,
Gcat, Gcfc2, Gchfr, Gdf1, Gdf3, Gdi1, Gdpd1, Gem, Gemin4, Gemin6, Get3, Gfer, Gfod2, Gfpt2, Ggh, Galt, Ghdc, Ghrl, Ghsr, Gid8, Gimap1, Gimap6, Gimap8, Gimap9, Gins1,
Gipc2, Gipr, Gja5, Gja6, Gk5, Glb1l2, Glipr1, Glis1, Glmn, Glrb, Glrp1, Glrx, Glrx2, Gltp, Glyat, Gm10190, Gm10432, Gm10445, Gm10684, Gm10778, Gm10789, Gm10790, Gm10804, Gm11627, Gm11992,
Gm12359, Gm13031, Gm13293, Gm14207, Gm14379, Gm15179, Gm15413, Gm15471, Gm15612, Gm15910, Gm16023, Gm1653, Gm16596, Gm16702, Gm16833, Gm16853, Gm17746, Gm19345, Gm19434, Gm19466, Gm19619, Gm1968, Gm19689, Gm19705, Gm19710,
Gm20556, Gm2109, Gm3716, Gm38404, Gm4262, Gm4278, Gm4489, Gm4532, Gm4598, Gm4841, Gm5089, Gm5111, Gm5134, Gm5148, Gm5431, Gm5801, Gm6787, Gm7457, Gm7538, Gm8883, Gm973, Gm9899, Gm9920, Gm9926, Gm9961,
Gmcl1, Gmfg, Gmip, Gna14, Gna15, Gnai3, Gnb1l, Gnb3, Gne, Gng10, Gng11, Gng13, Gng2, Gng7, Gng8, Gngt2, Golm2, Golt1a, Golt1b, Got1l1, Got2, Gp1ba, Gp5, Gpat3, Gpatch4,
Gpha2, Gpld1, Gpn2, Gpn3, Gpr132, Gpr143, Gpr160, Gpr171, Gpr176, Gpr183, Gpr21, Gpr3, Gpr75, Gpr84, Gpr85, Gprc5b, Gprc6a, Gpsm3, Gpx8, Gramd4, Grap2, Greb1l, Grhl3, Gria2, Gria3,
Grin1os, Grin2d, Grip1, Grk5, Grm6, Grwd1, Gsdmd, Gsdme, Gsn, Gsta3, Gstm2, Gstm5, Gsto2, Gstt3, Gtf2a1l, Gtf2h5, Gtf2ird1, Gtpbp3, Gtpbp8, Guca2a, Guca2b, Gucy1a2, Gucy2c, Gucy2g, Gxylt1,
H1f1, H1f6, H2-K1, H2-M3, H2-Q4, H2-T10, H2-T24, H2ac10, H2ac12, H2bc15, H2bc27, H2bc9, H3c11, H3c3, H4c11, H4c6, Hacd2, Hacd4, Hamp2, Hao2, Hapln3, Hars1, Hars2, Havcr2, Hax1,
Hba-x, Hbb-bh1, Hbb-bh2, Hbq1b, Hcar2, Hck, Hcls1, Ppox, Hcrtr1, Hdac10, Hdac7, Hddc3, Hdhd5, Heatr1, Heatr3, Heatr6, Hebp2, Hdc, Hectd3, Heg1, Hells, Helq, Helz, Hemk2, Hes2,
Hes6, Hes7, Hesx1, Hexa, Hexb, Hey1, Hfe, Hgd, Hgsnat, Hic1, Hid1, Hip1, Hivep3, Hkdc1, Hlx, Hmgcs2, Hmx3, Hnf4g, Hnmt, Homer2, Hoxa5, Hoxd1, Hoxd13, Hoxd3os1, Hoxd8,
Hpcal4, Hpdl, Hpgds, Hps1, Hpse, Hrc, Hrh1, Hrh3, Hrk, Hs3st6, Hs6st3, Hsbp1, Hscb, Hsd11b1, Hsd11b2, Hsd17b11, Hsd17b6, Hsd3b6, Hsd3b7, Hsf4, Hspa12a, Hspa1l, Hspb6, Hspb7, Hspb9,
Htra1, Hvcn1, Hykk, Hyls1, I730030J21Rik, I830077J02Rik, Iah1, Ica1, Ica1l, Icam1, Icam2, Icosl, Ier2, Ier5, Ifi27, Ifi30, Ifi47, Ifit1, Ifit1bl2, Ifitm10, Ifitm6, Ift122, Ift172, Ift27, Ift52,
Ift57, Ift74, Ift81, Igf1, Igf2r, Igfbp7, Igsf10, Igsf23, Igsf9, Ikzf1, Ikzf3, Ikzf4, Il10, Il11ra1, Il12rb2, Il15ra, Il17ra, Il18, Il1a, Il1bos, Il1r1, Il20ra, Il21r, Il2rg, Il3ra,
Il4i1, Il5ra, Il9r, Impa2, Impact, Impdh1, Inava, Inha, Inhbc, Inhbe, Inmt, Ino80b, Ino80e, Inpp4a, Inpp5b, Insig2, Insl5, Insl6, Insm2, Insyn1, Ints15, Ints6l, Ints8, Ipo4, Ipo5,
Iqcb1, Iqcg, Iqgap3, Irak1bp1, Irak3, Irf4, Irs3, Irs4, Irx2, Isl1, Isoc2a, Itga11, Itga2, Itga2b, Itga6, Itgal, Itgb3, Itgb4, Itih1, Itih5, Itk, Itm2c, Itpripl2, Ivl, Iyd,
Izumo1, Jam2, Jam3, Jcad, Jmjd4, Josd2, Jph3, Jph4, Kank1, Kansl3, Kash5, Kat2a, Kat5, Kat8, Katna1, Katnal1, Katnal2, Kbtbd8, Kcna2, Kcna4, Kcna7, Kcnab3, Kcnc2, Kcnd3, Kcne3,
Kcng2, Kcng3, Kcnh4, Kcnh6, Kcnj10, Kcnj11, Kcnj2, Kcnj4, Kcnj5, Kcnk12, Kcnk16, Kcnn1, Kcnn3, Kcnrg, Kcnt2, Kcp, Kctd15, Kctd18, Kctd19, Kctd7, Kdg4, Rbp2, Kdm6b, Kdm8, Kdsr,
Kel, Kif11, Kif16b, Kif17, Kif18b, Kif19a, Kif20b, Kif22, Kif26b, Kif2a, Kif3c, Kif4, Kif5c, Kif6, Kirrel3, Kit, Kiz, Klc3, Klc4, Klf5, Klf7, Klf8, Klhdc1, Klhdc7a, Klhdc8a
